GO term: Golgi cis cisterna
Species: Mus musculus
Database: Gene Ontology annotations
Description: The Golgi cisterna closest to the endoplasmic reticulum; the first processing compartment through which proteins pass after export from the ER.
Identifier: GO:0000137
Synonyms: Golgi apparatus cis cisterna
Parent terms: is a Golgi cisterna
Child terms with annotated genes: Golgi cis cisterna membrane (4)
Aspect: cellular component
Evidence codes: IBA biological aspect of ancestor; IDA direct assay; IEA electronic annotation; ISO sequence orthology; ISS sequence or structural similarity

Genes annotated directly (8):
- Gbf1 (golgi-specific brefeldin A-resistance factor 1): is active in, IBA
- Golga2 (golgin A2): is active in, IBA | located in, ISO
- Golt1a (golgi transport 1A): located in, IEA; ISO
- Llgl1 (LLGL1 scribble cell polarity complex component): located in, ISS; ISO
- Necab3 (N-terminal EF-hand calcium binding protein 3): is active in, IBA | located in, IDA PMID:10833507; IDA PMID:14697346; ISS; IEA; 1 more
- Smpd3 (sphingomyelin phosphodiesterase 3, neutral): located in, IDA PMID:15764706
- Tmem59 (transmembrane protein 59): located in, IEA; ISO
- Xylt1 (xylosyltransferase 1): located in, IDA PMID:24161523

Genes annotated directly: located in, ISO (4):
- Bet1 (Bet1 golgi vesicular membrane trafficking protein)
- Golga5 (golgin A5)
- Lyz1 (lysozyme 1)
- Lyz2 (lysozyme 2)

Further genes annotated to more specific terms (4):
- Nsg2 (neuron specific gene family member 2)
- Atl1 (atlastin GTPase 1)
- Slc30a5 (solute carrier family 30 (zinc transporter), member 5)
- Slc30a7 (solute carrier family 30 (zinc transporter), member 7)
